Organism: Arabidopsis thaliana
Source: Gene Ontology annotations
Aspect: biological process
Evidence codes: IBA biological aspect of ancestor; IEA electronic annotation; IMP mutant phenotype

Genes annotated directly (4):
- AT3G62240 (RING/U-box superfamily protein): involved in, IEA; IBA
- AT5G06830 (uncharacterized protein): involved in, IMP PMID:32851973
- AT3G47610 (transcription regulator/ zinc ion binding protein): involved in, IEA
- AT2G47090 (zinc ion binding/nucleic acid binding protein): involved in, IEA; IBA

Genes annotated directly: involved in, IBA (9):
emb1441, AT2G35360, ATARCA, AT3G60300, AT5G58410, RACK1C_AT, AT3G58390, RACK1B_AT, PEL1

GO term: rescue of stalled cytosolic ribosome
A process of cytosolic translational elongation that takes place when a cytosolic ribosome has stalled during translation, and results in freeing the ribosome from the stalled translation complex.
Identifier: GO:0072344
Parent terms: is a cytoplasmic translational elongation; is a ribosome disassembly
